Organism: Homo sapiens
Source: ChEA3 tissue library, cervix
Content: genes co-expressed with the factor in samples of this tissue

Co-expressed genes (300):
LRRC14, EME2, PHB2, CCDC78, SLC26A1, TAS1R3, AP5B1, JMJD4, TEDC1, SLC33A2, FAAP100, MAMDC4, DUS1L, PRAP1, E4F1, HAGHL, AMDHD2, NTN3, ASPSCR1, PYCR3, ANTKMT, CRACR2B, AJM1, NT5C, KLHL17,
PKMYT1, GPT, OPLAH, LENG9, MCRIP2, ADCK5, MIIP, GMPPB, NOTUM, C8orf82, CIMAP1B, GLI4, KB-226F1.4, TONSL, THAP7, RP11-216M21.1, FUOM, LRFN4, PAXX, PROB1, CIAO3, RIMBP3, UAP1L1, CHTF18, DNASE1L2,
PIM3, CARNS1, PEX11G, FUT7, MAPK12, AP5Z1, NAPRT, GTF2IP13, METRN, ABHD17A, SPHK1, MYL5, TPRN, TELO2, C19orf67, N4BP3, TNFRSF12A, FBXL9P, SNRPGP18, RANBP1, PIGQ, APBA3, YDJC, CAPN10, PPP1R16A,
WDR90, H3C8, FASTK, SHARPIN, TRMT61A, ARHGAP23P1, SLC16A3, RP11-20I23.3, TRAF4, FSCN2, RP11-452D2.2, RP11-216L13.21, FBXL6, C22orf15, CYP2T1P, TBL3, RECQL4, PISD, PCNX3, FASTKD4, SLC7A5P1, HES4, AC002310.13, PLEKHF1, MIEF2,
TEDC2, SLC49A3, RHOT2, DALRD3, RHPN1, ZFPM1, HSF1, NCAPH2, MAFG, FCSK, BBC3, C19orf25, BCAR1, EGLN2, GPAA1, RELT, BRAT1, NUBP2, MYADML2, PLEKHG4, TRIM80P, PLEKHJ1, TRAPPC14, LZTR1, RP11-416A17.1,
IGFALS, RFNG, ARVCF, CDT1, H2AC4, SLC39A13, LMF2, RP11-822E23.6, JUNB, HDAC10, STPG3, TP53I13, ART5, PKD1, CTC-398G3.1, APC2, PCYT2, TRMT2A, CARD9, RAB26, ZFTRAF1, IER2, CCDC34P1, GFUS, RP11-613E4.5,
SPSB2, RP11-12A20.4, TRBV14, TEPSIN, SCRIB, BOP1, NDOR1, SEMA3G, CRYGN, LSMEM2, F12, MUS81, RP11-1212A22.1, CBX6, GPS1, ABHD8, NDUFA3P2, GREP1, GLTPD2, GRIN3B, CYBC1, SLC25A10, STK11, BRICD5, SBF1,
PABPN1L, AL031601.5, SIGIRR, RPUSD1, SLC25A47, RSPH6A, CASKIN2, H2AC25, SNAPC4, UBALD1, YJU2B, CAPN15, SMIM29, ABCA7, FAM53A, FREY1, H2AC7, RP4-655L22.4, H4C2, TPRA1, TTI2, LINGO3, CBARP, DUS3L, THOC6,
ZNF707, SLC52A2, OVOL3, SACK1G, MVD, FBXW5, OOSP1P1, H4C5, H2AC11, ZNF500, GPR137, LRRC8E, TMC6, COMTD1, ZNF646, PUSL1, LIME1, ARMC7, SLC4A2, PLEKHH3, APRT, TIMM44, PRAMENP, ALYREF, GRK6,
RP11-175B9.2, PDIA2, BEST2, NPW, HPS6, GS1-393G12.13, IFITM5, TRMT11, PNKP, ZDHHC8, ATAD3B, TSSC4, ANKS3, RP13-766D20.1, NECAB3, MIB2, RHBDL1, ZBTB48, SOCS3, PKN3, RP11-451F14.1, SLC2A6, IL17C, RP11-1029M24.4, RP1-134O19.3,
H2AC21, NPDC1, SSC4D, MYBPC3, SH2D6, TSPAN4, SLC16A11, DNLZ, C8G, RP11-73E6.2, CATSPERQ, SIRT7, ARFRP1, CATSPERD, DDX3X, ADM2, RP11-216M21.4, HEXD, MFRP, PRSS53, H2AC12, NMRK2, HIC2, H2BC8, WDR24,
IFRD2, IRF2BP1, GH1, RABL6, ARMC5, RP11-45M22.4, EXTL1, WDR73, TBX10, IL17RC, PMS2P2, AC140725.7, DVL2, ZNF598, BRD1, RPS29P22, RCE1, TMEM184A, ARRDC1, TMEM235, GPR62, ABTB2, BAIAP2, PRSS57, SPSB3

Transcription factor: TIGD5 (tigger transposable element derived 5)
